negative regulation of homotypic cell-cell adhesion
Rattus norvegicus, Gene Ontology annotations

Any process that stops, prevents, or reduces the frequency, rate, or extent of homotypic cell-cell adhesion.

Identifier: GO:0034111
Parent terms: is a negative regulation of cell-cell adhesion; is a regulation of homotypic cell-cell adhesion
Regulates: negatively regulates homotypic cell-cell adhesion
Child terms with annotated genes: negative regulation of erythrocyte aggregation (1); negative regulation of platelet aggregation (11)
Aspect: biological process
Evidence codes: IEA electronic annotation; IMP mutant phenotype; ISO sequence orthology

Genes annotated directly (3):
- Zfp703 (zinc finger protein 703): involved in, IEA; ISO
- Map2k1 (mitogen activated protein kinase kinase 1): involved in, IMP PMID:17183546
- Ccm2l (CCM2 like scaffold protein): acts upstream of or within, ISO

Further genes annotated to more specific terms (12):
Adamts18, Alox12, C1qtnf1, Cd24, Cd9, Ceacam1, Prkcd, Prkg1, Serpine2, Sh2b3, Tmx1, Ubash3b
